GeneRIF Biological Term Annotations
Organism: Homo sapiens
Source: Harmonizome
Statements describing functions of genes distilled from biomedical publications

## p1a1
Genes: CYP1A1, GSTM1, GSTT1

## vinca
Genes: ABCC10, ESR1

## stui
Genes: AR, LIF

## sh2d4a
SH2 domain containing 4A.  (NCBI Entrez Gene Database, 63898)
Genes: ESR1, PLCG1, PRKCA, SH2D4A

## cmf
Genes: ARHGDIA, ERBB2, IL1A, TOP2A

## mir3928
Genes: DICER1, MIR3928

## hypoxanthine
A purine nucleobase that consists of purine bearing an oxo substituent at position 6. (Chemical Entities of Biological Interest Ontology, CHEBI_17368)
Genes: CAT, HPRT1, MPG, PNP

## enthesitis
Genes: ERAP1, HLA-B, IL23R, MEFV

## drb
Genes: CSNK2A1, HLA-DRB1, NELFE, NFE2L2, SLC31A1

## mjd
Genes: ATN1, ATXN1, ATXN3

## rif1
replication timing regulatory factor 1. This gene encodes a protein that shares homology with the yeast teleomere binding protein, Rap1 interacting factor 1. This protein localizes to aberrant telomeres may be involved in DNA repair. Alternate splicing results in multiple transcript variants. [provided by RefSeq, Apr 2010] (NCBI Entrez Gene Database, 55183)
Genes: BRCA1, LRIF1, RBBP8, RIF1, TP53BP1

## etexilate
Genes: ABCB1, CES1, CES2, PROC

## endolysosome
An transient hybrid organelle formed by fusion of a late endosome with a lysosome, and in which active degradation takes place. (Gene Ontology, GO_0036019)
Genes: A2M, CTSE, IRF3, TLR9

## gcap
Genes: GUCA1A, GUCA1B, RD3

## deoxyuridine
Genes: TYMP, U2AF2

## mir134487b655
Genes: MAGI2, MIR134, MIR487B, MIR655

## lish
Genes: PAFAH1B1, RMND5A, TBL1X, TCOF1

## phip
pleckstrin homology domain interacting protein. PHIP binds the pleckstrin homology (PH) domain of insulin receptor substrate-1 (IRS1; MIM 147545), modulates insulin signaling, and plays a role in pancreatic beta cell growth and survival (Farhang-Fallah et al., 2000 [PubMed 11018022]; Podcheko et al., 2007 [PubMed 17636024]).[supplied by OMIM, Jun 2009] (NCBI Entrez Gene Database, 55023)
Genes: PHIP, POLK, RBPJ, REV1

## tif1gamma
Genes: LDB1, SKIL, SMAD4, TRIM24, TRIM33

## encapsulation
Genes: ALB, GLI2, LAMA3, RIPK2

## homer
Genes: DNM3, GRIK1, GRM5, HOMER1, HOMER2, UBXN1

## greig
Genes: GCK, GLI3, IKZF1

## reinfarction
Genes: F3, F7, LGALS3, SERPINE1

## myofibroblastoma
Genes: CTNNB1, RB1

## rab15
RAB15, member RAS oncogene family.  (NCBI Entrez Gene Database, 376267)
Genes: RAB15, RABIF

## erythrokeratodermia
Genes: ELOVL4, GJB3, GJB4, LORICRIN

## freezing
Genes: HMOX1, MGMT, SNCA

## diphosphoinositol
Genes: AP3B1, NUDT4

## runs
Genes: BACE1, CBS, KIF11

## amacrine
Genes: DAB1, NR4A2, SUFU

